Disease: primary autosomal recessive microcephaly 10
Species: Mus musculus
Database: Alliance of Genome Resources disease annotations
Description: A primary autosomal recessive microcephaly that has material basis in homozygous or compound heterozygous mutation in the ZNF335 gene on chromosome 20q13.
Identifier: DOID:0070294
Synonyms: MCPH10; MICROCEPHALIC PRIMORDIAL DWARFISM DUE TO ZNF335 DEFICIENCY; ZNF335-RELATED CONDITION
Parent terms: is a autosomal recessive primary microcephaly
Evidence codes: IEA electronic annotation

Associated genes (1):
- Zfp335 (zinc finger protein 335): implicated via orthology, IEA based on ZNF335 (Hsa)
